Organism: Saccharomyces cerevisiae
Source: YeastEnrichr library InterPro Domains 2019
Set type: genes whose proteins contain a domain or belong to a family

Genes (18):
ADA2, BAS1, BDP1, CEF1, DOT6, EAF1, ISW1, ISW2, NSI1, RAP1, REB1, RSC8, SNT1, SNT2, SWC4, SWI3, TBF1, TOD6

Gene set: SANT/Myb domain
